Organism: Homo sapiens
Source: Harmonizome dataset DISEASES Text-mining Gene-Disease Association Evidence Scores
Set type: disease
Association: gene-disease associations from automated text-mining of biomedical literature
Measurement: association by text-mining

Genes (38):
- FLII (FLII actin remodeling protein)
- KRT5 (keratin 5)
- F8 (coagulation factor VIII)
- KRT8 (keratin 8)
- EWSR1 (EWS RNA binding protein 1)
- NUTM1 (NUT midline carcinoma family member 1)
- SPARC (secreted protein acidic and cysteine rich)
- B3GAT1 (beta-1,3-glucuronyltransferase 1)
- KRT14 (keratin 14)
- KRT17 (keratin 17)
- SSX1 (SSX family member 1)
- KRT1 (keratin 1)
- SP7 (Sp7 transcription factor)
- ESD (esterase D)
- FLI1 (Fli-1 proto-oncogene, ETS transcription factor)
- LTF (lactotransferrin)
- LYVE1 (lymphatic vessel endothelial hyaluronan receptor 1)
- SPP1 (secreted phosphoprotein 1)
- CD99 (CD99 molecule (Xg blood group))
- CALD1 (caldesmon 1)
- KRT7 (keratin 7)
- TYRO3 (TYRO3 protein tyrosine kinase)
- MYOG (myogenin)
- BGLAP (bone gamma-carboxyglutamate protein)
- GNAS (GNAS complex locus)
- MYOD1 (myogenic differentiation 1)
- CDH2 (cadherin 2)
- CD34 (CD34 molecule)
- MKI67 (marker of proliferation Ki-67)
- LGALS3 (galectin 3)
- FGFR1 (fibroblast growth factor receptor 1)
- TNC (tenascin C)
- PDPN (podoplanin)
- CAV1 (caveolin 1)
- FMR1 (fragile X messenger ribonucleoprotein 1)
- FGF1 (fibroblast growth factor 1)
- SMUG1 (single-strand-selective monofunctional uracil-DNA glycosylase 1)
- PTH (parathyroid hormone)

Gene set: adamantinoma
A bone cancer that is located_in almost exclusively in the long bones. (Human Disease Ontology, DOID_2776)
